# GO0017071 intracellular cyclic nucleotide activated cation channel complex

Organism: Homo sapiens
Source: miEAA, miRWalk GO mature

microRNAs (3):
hsa-miR-125b-5p hsa-miR-26b-5p hsa-miR-335-5p
